# AUTISM SPECTRUM DISORDER OR SCHIZOPHRENIA

Organism: Homo sapiens
Source: Enrichr library GWAS Catalog 2025
Set type: genes mapped to variants associated with a trait
Resource: https://www.ebi.ac.uk/gwas

Genes (557):
ABCB9, ABCC10, ABCF1, ABHD16A, ABT1, ACP2, ACTR1A, ACTR5, ADAMTS7, ADAMTSL3, AGER, AGPAT1, AIF1, ALAS1, ALDOA, ALPK3, AMBRA1, ANKRD44, APOM, ARFGAP2, ARHGAP1, ARL3, ARL5B, ARL6IP4, ARTN,
AS3MT, ASPHD1, ATAT1, ATF6B, ATG13, ATP2B2, ATP5MJ, ATP5MK, ATP6V0B, ATP6V1G2, B3GALT4, B4GALT2, BAG4, BAG5, BAG6, BAK1, BANK1, BAP1, BOLL, BORCS7, BRD2, BRD8, BRINP2, BTBD18, BTN1A1,
BTN2A1, BTN2A2, BTN3A1, BTN3A2, BTN3A3, BTNL2, C2, C4A, C4B, C4B_2, CACNA1C, CACNA1I, CACNB2, CARMIL1, CCDC24, CCHCR1, CDC23, CDC25C, CDK2AP1, CDSN, CFB, CHADL, CHRM4, CHRNA2, CHRNA3,
CHRNA5, CHRNB4, CKAP5, CKB, CLCN3, CLIC1, CLP1, CLU, CNNM2, CNOT1, CNTN4, COA8, COQ10B, CREB3L1, CRIP3, CSNK2B, CSTPP1, CTNND1, CUTA, CYP17A1, CYP21A2, CYP2D6, CYP2D7, DAXX, DDAH2,
DDB2, DDHD2, DDR1, DDX39B, DEPDC1B, DGKI, DGKZ, DHX16, DNAH1, DNAJB7, DOC2A, DPH2, DPYD, DRD2, DXO, EEF1A2, EGFL8, EGR1, EHMT2, EIF5, ELAPOR2, ELOVL7, EP300, EPHX2, EPM2AIP1,
ERCC8, ESAM, ETF1, F2, FAM13B, FAM53C, FANCL, FES, FGFR1, FHIT, FKBPL, FLOT1, FOXP1, FTCDNL1, FURIN, GABBR1, GALNT10, GDPD3, GFRA3, GHRL, GIGYF2, GLT8D1, GLYCTK, GNL1, GNL3,
GOLGA4, GOLGA6L4, GPANK1, GPSM3, GPX5, GPX6, GRIN2A, GRM3, GTF2H4, H1-1, H1-2, H1-3, H1-4, H1-5, H1-6, H2AC1, H2AC11, H2AC12, H2AC13, H2AC14, H2AC15, H2AC16, H2AC17, H2AC4, H2AC6,
H2AC7, H2AC8, H2BC1, H2BC11, H2BC12, H2BC13, H2BC14, H2BC15, H2BC17, H2BC3, H2BC5, H2BC9, H3C1, H3C10, H3C11, H3C12, H3C2, H3C3, H3C4, H3C6, H3C7, H3C8, H4C1, H4C11, H4C12,
H4C13, H4C2, H4C3, H4C4, H4C5, H4C6, H4C7, H4C8, H4C9, HARBI1, HCN1, HFE, HIRIP3, HLA-A, HLA-B, HLA-C, HLA-DMA, HLA-DMB, HLA-DOA, HLA-DOB, HLA-DPA1, HLA-DPB1, HLA-DQA1, HLA-DQA2, HLA-DQB1,
HLA-DQB2, HLA-DRA, HLA-DRB1, HLA-DRB5, HLA-E, HLA-F, HLA-G, HMGN4, HPF1, HSPA1A, HSPA1B, HSPA1L, HSPA9, HSPD1, HSPE1, HSPE1-MOB4, HYKK, IER3, IGSF9B, IL20RB, IMMP2L, INA, INO80E, IPO13, IREB2,
ITIH1, ITIH3, ITIH4, KCNJ13, KCTD13, KDM3B, KDM4A, KIF20A, KIFC1, KLC1, KMT2E, KMT5A, L3MBTL2, LETM2, LHFPL3, LRP1, LRP4, LRRFIP2, LRRN3, LSM1, LSM2, LST1, LTA, LTB, LY6G5B,
LY6G5C, LY6G6C, LY6G6D, LY6G6F, MAD1L1, MADD, MAN2A1, MAPK3, MARK3, MARS2, MAS1L, MCCD1, MCHR1, MDC1, MDK, MED19, MICA, MICB, MLH1, MMP16, MOB4, MOG, MPHOSPH9, MPIG6B, MRM2,
MRPS18B, MRTFA, MSANTD2, MSH5, MSL2, MTRFR, MUC21, MUC22, MUCL3, MUSTN1, MYBPC3, NAGA, NCK1, NCR3, NDUFA6, NDUFAF2, NEK1, NEK4, NELFE, NEU1, NFKBIL1, NGEF, NISCH, NKAPL, NMB,
NME5, NOTCH4, NR1H3, NRGN, NRM, NSD3, NSUN6, NT5C2, NT5DC2, NUDT1, NXPH4, OGFOD2, OR10C1, OR11A1, OR12D2, OR12D3, OR14J1, OR2B2, OR2B3, OR2B6, OR2H1, OR2H2, OR2J2, OR2J3, OR2W1,
OR5V1, PACSIN3, PBRM1, PBX2, PCCB, PCGF6, PCNX1, PDCD11, PFDN6, PGBD1, PHETA2, PHF1, PHF7, PITPNM2, PKD2L2, PLCL1, PLPP5, POLR1H, POM121L2, POU5F1, PPDPF, PPM1M, PPP1R10, PPP1R11, PPP1R13B,
PPP1R16B, PPP1R18, PPP2R3A, PPP4C, PPT2, PRKG1, PRR3, PRRC2A, PRRT1, PRSS16, PRSS35, PSMA4, PSMB8, PSMB9, PSORS1C1, PSORS1C2, PTK2B, PTK6, PTPRF, R3HDM2, RANGAP1, RBX1, RD3L, REEP2, RERE,
RFT1, RFTN2, RGL2, RGS6, RILPL2, RIMS1, RNF39, RNF5, RPEL1, RPP21, RPS18, SAPCD1, SATB2, SBNO1, SCAND3, SCARA3, SCGN, SEC11A, SEC13, SELENOH, SEMA3G, SEPTIN3, SERPING1, SETD6, SEZ6L2,
SF3B1, SFMBT1, SFTA2, SFXN2, SGSM2, SHMT2, SKIC2, SLC17A1, SLC17A2, SLC17A3, SLC17A4, SLC22A7, SLC25A17, SLC28A1, SLC35G2, SLC39A8, SLC44A4, SLC45A1, SLC6A9, SMDT1, SMG6, SMIM15, SMIM45, SNAP91, SNORC,
SNX19, SNX8, SPATA31D1, SPATA31D3, SPATA31D4, SPATS2L, SPCS1, SRMS, SRPK2, SRR, ST13, ST3GAL3, STAB1, STAC3, STAG1, STIMATE, STIMATE-MUSTN1, SUFU, SYNGAP1, TAF5, TAOK2, TAP1, TAP2, TAPBP, TATDN2,
TBX6, TCF19, TCF20, TCF4, TDRD9, TEF, TLCD3B, TLR9, TMEM219, TMX2, TNF, TNNC1, TNXB, TOB2, TRANK1, TRIM10, TRIM15, TRIM26, TRIM27, TRIM31, TRIM38, TRIM39, TRIM39-RPP21, TRIM40, TRIM8,
TRMT61A, TSBP1, TSNARE1, TSR1, TTBK1, TUBB, TWF2, TYW5, UBD, UQCC5, VARS1, VARS2, VPS52, VRK2, VSIG2, VWA7, WBP1L, WBP2NL, WDR46, WDR73, WDR82, WNT8A, XPNPEP3, XRCC3, YPEL3,
YPEL4, ZBTB12, ZBTB22, ZBTB9, ZC3H7B, ZDHHC5, ZFP57, ZFYVE21, ZKSCAN3, ZKSCAN4, ZKSCAN8, ZNF165, ZNF184, ZNF311, ZNF318, ZNF322, ZNF391, ZNF408, ZNF440, ZNF441, ZNF491, ZNF592, ZNF804A, ZNF823, ZSCAN12,
ZSCAN16, ZSCAN2, ZSCAN23, ZSCAN26, ZSCAN31, ZSCAN9, ZSWIM6
